mechanoreceptor differentiation
Rattus norvegicus, Gene Ontology annotations

The process in which a relatively unspecialized cell acquires specialized features of a mechanoreceptor, a cell specialized to transduce mechanical stimuli and relay that information centrally in the nervous system.

Identifier: GO:0042490
Parent terms: is a neuron differentiation
Child terms with annotated genes: neuromast hair cell differentiation (2); inner ear receptor cell differentiation (87)
Aspect: biological process
Evidence codes: IBA biological aspect of ancestor; ISO sequence orthology

Genes annotated directly (3):
- Ntrk2 (neurotrophic receptor tyrosine kinase 2): acts upstream of or within, ISO | involved in, IBA
- Ntrk3 (neurotrophic receptor tyrosine kinase 3): acts upstream of or within, ISO | involved in, IBA
- Ntrk1 (neurotrophic receptor tyrosine kinase 1): acts upstream of or within, ISO | involved in, IBA

Genes annotated directly: acts upstream of or within, ISO (4):
Bdnf Myo7a Ntf3 Ntf4

Further genes annotated to more specific terms (88):
- Adgrv1 (adhesion G protein-coupled receptor V1)
- Alms1 (ALMS1, centrosome and basal body associated protein)
- Ankrd24 (ankyrin repeat domain 24)
- Atoh1 (atonal bHLH transcription factor 1)
- Atp2b2 (ATPase plasma membrane Ca2+ transporting 2)
- Atp8b1 (ATPase phospholipid transporting 8B1)
- Bmp4 (bone morphogenetic protein 4)
- Cdh23 (cadherin-related 23)
- Cecr2 (CECR2, histone acetyl-lysine reader)
- Clic5 (CLIC family member 5)
- Clrn1 (clarin 1)
- Clrn2 (clarin 2)
- Cthrc1 (collagen triple helix repeat containing 1)
- Cux1 (cut-like homeobox 1)
- Diaph3 (diaphanous-related formin 3)
- Dicer1 (dicer 1 ribonuclease III)
- Dll1 (delta like canonical Notch ligand 1)
- Elmod3 (ELMO domain containing 3)
- Fat4 (FAT atypical cadherin 4)
- Fgf20 (fibroblast growth factor 20)
- Fgfr1 (Fibroblast growth factor receptor 1)
- Fgfr3 (fibroblast growth factor receptor 3)
- Fzd2 (frizzled class receptor 2)
- Gabra5 (gamma-aminobutyric acid type A receptor subunit alpha 5)
- Gabrb2 (gamma-aminobutyric acid type A receptor subunit beta 2)
- Gabrb3 (gamma-aminobutyric acid type A receptor subunit beta 3)
- Gfi1 (growth factor independent 1 transcriptional repressor)
- Grxcr1 (glutaredoxin and cysteine rich domain containing 1)
- Grxcr2 (glutaredoxin and cysteine rich domain containing 2)
- Gsdme (gasdermin E)
- Hes1 (hes family bHLH transcription factor 1)
- Hes5 (hes family bHLH transcription factor 5)
- Hey1 (hes-related family bHLH transcription factor with YRPW motif 1)
- Ift20 (intraflagellar transport 20)
- Ift27 (intraflagellar transport 27)
- Ift88 (intraflagellar transport 88)
- Jag1 (jagged canonical Notch ligand 1)
- Jag2 (jagged canonical Notch ligand 2)
- Kcnma1 (potassium calcium-activated channel subfamily M alpha 1)
- Kcnq1 (potassium voltage-gated channel subfamily Q member 1)
- Kif3a (kinesin family member 3a)
- Lhfpl5 (LHFPL tetraspan subfamily member 5)
- Mcoln3 (mucolipin TRP cation channel 3)
- Minar2 (membrane integral NOTCH2 associated receptor 2)
- Mir96 (microRNA 96)
- Mks1 (MKS transition zone complex subunit 1)
- Myo3a (myosin IIIA)
- Myo3b (myosin IIIB)
- Myo6 (myosin VI)
- Naglu (N-acetyl-alpha-glucosaminidase)
- Nherf1 (NHERF family PDZ scaffold protein 1)
- Notch1 (notch receptor 1)
- Otog (otogelin)
- Otogl (otogelin-like)
- Pafah1b1 (platelet-activating factor acetylhydrolase 1b, regulatory subunit 1)
- Pcdh15 (protocadherin related 15)
- Pdzd7 (PDZ domain containing 7)
- Pjvk (pejvakin)
- Pls1 (plastin 1)
- Pls3 (plastin 3)
- Pou4f3 (POU class 4 homeobox 3)
- Ptprq (protein tyrosine phosphatase, receptor type, Q)
- Rac1 (Rac family small GTPase 1)
- Rbpj (recombination signal binding protein for immunoglobulin kappa J region)
- Rest (RE1-silencing transcription factor)
- Ripor2 (RHO family interacting cell polarization regulator 2)
- Scrib (scribble planar cell polarity protein)
- Sdc4 (syndecan 4)
- Slc44a4 (solute carrier family 44, member 4)
- Slc4a7 (solute carrier family 4 member 7)
- Slitrk6 (SLIT and NTRK-like family, member 6)
- Sod1 (superoxide dismutase 1)
- Strc (stereocilin)
- Tecta (tectorin alpha)
- Tmc1 (transmembrane channel-like 1)
- Tmem132e (transmembrane protein 132E)
- Tprn (taperin)
- Triobp (TRIO and F-actin binding protein)
- Trip11 (thyroid hormone receptor interactor 11)
- Tshr (thyroid stimulating hormone receptor)
- Tsku (tsukushi, small leucine rich proteoglycan)
- Ttc8 (tetratricopeptide repeat domain 8)
- Ush1c (USH1 protein network component harmonin)
- Ush1g (USH1 protein network component sans)
- Ush2a (usherin)
- Vangl2 (VANGL planar cell polarity protein 2)
- Wdpcp (WD repeat containing planar cell polarity effector)
- Whrn (whirlin)
